Organism: Rattus norvegicus
Source: Rat Genome Database disease ontology annotations
Evidence codes: ISO sequence orthology

Genes annotated directly (1):
- Rbm8a (RNA binding motif protein 8A): ISO from OMIM; ISO from ClinVar PMID:16501574; ISO from CTD PMID:22366785

Disease: thrombocytopenia-absent radius syndrome
A chromosomal deletion syndrome that is characterized by absence of the radius bone and platelet deficiency and bilateral absence of the radii with the presence of both thumbs and generally transient thrombocytopenia (less than 50 platelets/nL) and that has material basis in compound heterozygosity for a rare null mutation involving the RBM8A gene on chromosome 1q12 on 1 allele and 1 of 2 low-frequency noncoding single-nucleotide polymorphisms in RBM8A on the other.
Identifier: DOID:14699
Synonyms: absent radii and thrombocytopenia; chromosome 1q21.1 deletion syndrome, 200-Kb; radial aplasia-amegakaryocytic thrombocytopenia; radial aplasia-thrombocytopenia syndrome; TAR; TAR syndrome
Parent terms: is a autosomal recessive disease; is a chromosomal deletion syndrome; is a thrombocytopenia; is a Congenital Upper Extremity Deformities
